Grem2
Mus musculus, miEAA, miRTarBase mature

microRNAs (4):
- mmu-miR-15a-5p
- mmu-miR-301b-3p
- mmu-miR-340-5p
- mmu-miR-425-5p
